GATA4 (GATA binding protein 4) (part 6 of 8)
Homo sapiens, GTRD 20.06

Method: at least one ChIP-seq meta-cluster of the factor in the promoter, -1000 to +100 bp from the transcription start site

Bound genes, continued:
LRRC7, LRRC71, LRRC74B, LRRC75B, LRRC8A, LRRC8B, LRRC8C, LRRC8C-DT, LRRC8D, LRRC9, LRRCC1, LRRD1, LRRFIP1, LRRFIP2, LRRIQ3, LRRK2, LRRN4, LRRTM3, LRRTM4, LRRTM4-AS1, LRSAM1, LRTM1, LRTM3, LRWD1, LSAMP,
LSG1, LSINCT5, LSM1, LSM10, LSM11, LSM12, LSM14A, LSM14B, LSM2, LSM3, LSM4, LSM5, LSM6, LSM7, LSM8, LSMEM1, LSR, LSS, LTA4H, LTAP1, LTBP1, LTBP3, LTBP4, LTBR, LTN1,
LTO1, LTO1P1, LTV1, LUC7L, LUC7L2, LUC7L3, LUCAT1, LUM, LURAP1L, LURAP1L-AS1, LUZP1, LY6G5C, LY6S-AS1, LY75, LY75-CD302, LY96, LYAR, LYG2, LYL1, LYPD1, LYPD4, LYPD5, LYPD6B, LYPLA2, LYPLAL1,
LYPLAL1-DT, LYRM1, LYRM2, LYRM4, LYRM7, LYRM9, LYSET, LYSMD1, LYSMD3, LYSMD4, LYST, LYZ, LYZL2, LZIC, LZTFL1, LZTR1, LZTS1-AS1, LZTS2, LZTS3, M1AP, M6PR, MAB21L2, MAB21L3, MAB21L4, MACC1-OT1,
MACF1, MACIR, MACO1, MACROD1, MACROD2, MACROH2A1, MACROH2A2, MAD1L1, MAD2L1, MAD2L1BP, MAD2L2, MADCAM1, MADD, MADD-AS1, MAEA, MAF, MAF1, MAFA, MAFB, MAFF, MAFG, MAFK, MAFTRR, MAG, MAGEB2,
MAGEB3, MAGED1, MAGEF1, MAGEH1, MAGI1, MAGI1-IT1, MAGI2, MAGI2-AS3, MAGI3, MAGOH, MAGOH-DT, MAGOHB, MAGT1, MAHAC, MAIP1, MAK16, MAL2, MALAT1, MALRD1, MALRD1-AS1, MALSU1, MALT1, MAMDC2, MAMDC2-AS1, MAML1,
MAML2, MAML3, MAMSTR, MAN1A1, MAN1A2, MAN1B1, MAN1B1-DT, MAN1C1, MAN2A1, MAN2A2, MAN2B2, MAN2C1, MANBA, MANBAL, MANCR, MANEA-DT, MANEAL, MANEALP1, MANF, MANSC1, MAOA, MAP1A, MAP1B, MAP1LC3A, MAP1LC3B,
MAP1S, MAP2, MAP2K1, MAP2K2, MAP2K3, MAP2K4, MAP2K5, MAP2K6, MAP2K7, MAP3K1, MAP3K10, MAP3K11, MAP3K12, MAP3K13, MAP3K14, MAP3K2, MAP3K2-DT, MAP3K20, MAP3K20-AS1, MAP3K21, MAP3K3, MAP3K4, MAP3K4-AS1, MAP3K5, MAP3K5-AS1,
MAP3K7, MAP3K7CL, MAP3K8, MAP3K9, MAP3K9-DT, MAP4, MAP4K1, MAP4K1-AS1, MAP4K3, MAP4K3-DT, MAP4K4, MAP4K5, MAP7, MAP7-AS1, MAP7D1, MAP7D3, MAP9, MAPDA, MAPK1, MAPK10, MAPK13, MAPK14, MAPK3, MAPK6, MAPK6-DT,
MAPK8, MAPK8IP1, MAPK8IP2, MAPK8IP3, MAPK9, MAPK9-DT, MAPKAP1, MAPKAPK3, MAPKAPK5, MAPKAPK5-AS1, MAPKBP1, MAPRE2, MAPRE3, MAPT, MARCHF10, MARCHF10-AS1, MARCHF11-AS1, MARCHF2, MARCHF3, MARCHF4, MARCHF5, MARCHF6, MARCHF6-DT, MARCHF7, MARCHF8,
MARCKS, MARF1, MARK2, MARK2P19, MARK3, MARK4, MARS1, MARS2, MARVELD1, MARVELD2, MARVELD3, MAS1, MASCRNA, MASP1, MAST1, MAST2, MAST4, MASTL, MAT1A, MAT2A, MAT2B, MATCAP1, MATCAP2, MATN1-AS1, MATN2,
MATN3, MATR3, MAU2, MAVS, MAX, MAX-AS1, MAZ, MB21D2, MBD1, MBD2, MBD3, MBD3L1, MBD4, MBD5, MBD6, MBIP, MBL1P, MBLAC2, MBNL1, MBNL1-AS1, MBNL2, MBNL3, MBOAT1, MBOAT2, MBOAT4,
MBOAT7, MBP, MBTD1, MBTPS1, MBTPS2, MC1R, MC3R, MC4R, MCAT, MCC, MCCC1, MCCC2, MCEE, MCF2L, MCF2L2, MCFD2, MCL1, MCM10, MCM2, MCM3, MCM3AP, MCM3AP-AS1, MCM4, MCM5, MCM6,
MCM7, MCM8, MCM8-AS1, MCM9, MCMBP, MCMDC2, MCOLN1, MCOLN3, MCPH1, MCPH1-DT, MCRIP1, MCRIP2, MCRIP2P2, MCRS1, MCTP1, MCTP2, MCTS1, MCU, MCUB, MDC1, MDFI, MDFIC, MDGA1, MDH1, MDH1B,
MDH2, MDK, MDM2, MDM4, MDN1, MDP1, ME2, ME3, MEA1, MEAF6, MEAK7, MECOM, MECP2, MECR, MED1, MED10, MED12, MED13, MED13L, MED14, MED15, MED16, MED17, MED18, MED19,
MED20, MED21, MED22, MED23, MED24, MED25, MED26, MED27, MED28, MED28-DT, MED29, MED30, MED31, MED4, MED6, MED7, MED8, MED9, MEF2A, MEF2C, MEF2C-AS1, MEF2C-AS2, MEF2D, MEG3, MEGF10,
MEGF11, MEGF6, MEGF8, MEGF9, MEI1, MEIG1, MEIOB, MEIOC, MEIS1, MEIS1-AS2, MEIS2, MEIS3, MELK, MELTF-AS1, MEMO1, MEMO1P4, MEN1, MEOX2, MEPCE, MEPE, MERTK, MESD, MESP1, MESP2, MEST,
MET, METAP1, METAP1D, METAP2, Metazoa_SRP, METTL1, METTL13, METTL14, METTL14-DT, METTL15, METTL16, METTL17, METTL18, METTL21A, METTL22, METTL23, METTL25, METTL25B, METTL26, METTL27, METTL2A, METTL2B, METTL3, METTL4, METTL5,
METTL6, METTL8, METTL9, MEX3B, MEX3C, MEX3D, MFAP1, MFAP2, MFAP3, MFAP4, MFF, MFF-DT, MFGE8, MFN1, MFN2, MFNG, MFSD1, MFSD11, MFSD2A, MFSD6, MFSD8, MGA, MGAM2, MGARP, MGAT1,
MGAT2, MGAT4A, MGAT4B, MGAT4D, MGAT5, MGC12916, MGC16275, MGLL, MGME1, MGMT, MGP, MGRN1, MGST1, MGST2, MGST3, MIA, MIA2, MIA2-AS1, MIA3, MIAT, MIATNB, MIB1, MIB2, MICA, MICA-AS1,
MICAL1, MICAL2, MICAL3, MICALL1, MICALL2, MICB, MICOS13, MICU1, MICU2, MICU3, MID1, MID1IP1, MIDEAS, MIDN, MIEF1, MIEF2, MIEN1, MIER1, MIER2, MIER3, MIF, MIF4GD, MIF4GD-DT, MIGA1, MIGA2,
MIIP, MILIP, MIMS1, MIMS2, MINCR, MINDY2, MINDY2-DT, MINDY3, MINK1, MINPP1, MIOS, MIPEP, MIPEPP3, MIPOL1, MIR100HG, MIR103A2, MIR1205, MIR1207, MIR1225, MIR122HG, MIR124-2HG, MIR1245A, MIR1245B, MIR1249, MIR1255A,
MIR1255B2, MIR1256, MIR1258, MIR1260B, MIR1273C, MIR1273H, MIR1284, MIR1288, MIR1289-1, MIR1302-3, MIR130AHG, MIR133A1HG, MIR141, MIR145, MIR148B, MIR1538, MIR155HG, MIR17HG, MIR181A2HG, MIR184, MIR191, MIR1915, MIR1915HG, MIR193A, MIR193BHG,
MIR194-1, MIR194-2HG, MIR199A1, MIR199B, MIR200C, MIR200CHG, MIR205HG, MIR210, MIR210HG, MIR211, MIR2113HG, MIR2117HG, MIR221, MIR222, MIR22HG, MIR301A, MIR301B, MIR302A, MIR302C, MIR302CHG, MIR302D, MIR30A, MIR30B, MIR3115, MIR3116-2,
MIR3122, MIR3124, MIR3131, MIR3142HG, MIR3143, MIR3153, MIR3154, MIR3160-1, MIR3160-2, MIR3165, MIR3166, MIR3169, MIR3178, MIR3181, MIR3188, MIR3189, MIR3190, MIR3193, MIR320A, MIR320C1, MIR324, MIR34AHG, MIR34C, MIR3591, MIR361,
MIR3611, MIR3613, MIR3622B, MIR3646, MIR3649, MIR365A, MIR3661, MIR367, MIR3678, MIR3681HG, MIR3686, MIR371A, MIR372, MIR374A, MIR378D2HG, MIR378H, MIR384, MIR3912, MIR3913-1, MIR3920, MIR3921, MIR3926-1, MIR3926-2, MIR3928, MIR3929,
MIR3935, MIR3936HG, MIR3941, MIR3945HG, MIR3973, MIR3975, MIR4259, MIR4263, MIR4271, MIR4276, MIR4278, MIR4280HG, MIR4288, MIR4289, MIR4297, MIR4304, MIR4309, MIR4310, MIR4312, MIR4314, MIR4322, MIR4425, MIR4437, MIR4439, MIR4449,
MIR4453HG, MIR4455, MIR4458HG, MIR4466, MIR4470, MIR4472-2, MIR4479, MIR4482, MIR4483, MIR4487, MIR4491, MIR4495, MIR449C, MIR4502, MIR4503, MIR4510, MIR4512, MIR4515, MIR4519, MIR4521, MIR4522, MIR4527, MIR4527HG, MIR4530, MIR4536-1,
MIR4633, MIR4637, MIR4638, MIR4650-1, MIR4650-2, MIR4659B, MIR466, MIR4661, MIR4664, MIR4666A, MIR4676, MIR4679-1, MIR4699, MIR4703, MIR4705, MIR4715, MIR4716, MIR4727, MIR4729, MIR4733, MIR4733HG, MIR4734, MIR4736, MIR4753, MIR4754,
MIR4756, MIR4757, MIR4764, MIR4768, MIR4770, MIR4783, MIR4794, MIR4796, MIR490, MIR4999, MIR505, MIR5087, MIR5091, MIR5094, MIR5188, MIR5197, MIR520B, MIR545, MIR548A2, MIR548A3, MIR548AH, MIR548AL, MIR548AQ, MIR548AW, MIR548AY,
MIR548AZ, MIR548J, MIR549A, MIR550B1, MIR556, MIR5588, MIR563, MIR5684, MIR5689HG, MIR5690, MIR5694, MIR5695, MIR5696, MIR5697, MIR570, MIR5702, MIR5707, MIR5708, MIR577, MIR5787, MIR580, MIR584, MIR587, MIR591, MIR603,
MIR6068, MIR607, MIR6090, MIR6133, MIR615, MIR616, MIR629, MIR638, MIR649, MIR6503, MIR6508, MIR6512, MIR6514, MIR6718, MIR676, MIR6781, MIR6811, MIR6815, MIR6835, MIR6853, MIR6876, MIR7-3, MIR7-3HG, MIR7153, MIR759,
MIR760, MIR762, MIR762HG, MIR7845, MIR7849, MIR7851, MIR7973-1, MIR7973-2, MIR8059, MIR8063, MIR8068, MIR8074, MIR8079, MIR8080, MIR874, MIR9-1, MIR9-1HG, MIR9-3HG, MIR921, MIR924HG, MIR933, MIR99AHG, MIRLET7A1, MIRLET7A1HG, MIRLET7A2,
MIRLET7F1, MIRLET7I, MIRLET7IHG, MIS12, MIS18A, MIS18BP1, MISFA, MISO1, MITD1, MITF, MIX23, MIXL1, MKI67, MKKS, MKLN1, MKLN1-AS, MKNK1, MKNK1-AS1, MKNK2, MKRN1, MKRN2, MKRN2OS, MKRN3, MKS1, MKX,
MLEC, MLECP1, MLF1, MLF1-DT, MLH1, MLH3, MLIP-IT1, MLKL, MLLT1, MLLT10, MLLT3, MLPH, MLST8, MLXIP, MLXIPL, MLYCD, MMAB, MMACHC, MMADHC, MMADHC-DT, MME, MMP1, MMP10, MMP11, MMP12,
MMP15, MMP16, MMP2, MMP20, MMP20-AS1, MMP24, MMP24OS, MMP26, MMP27, MMRN1, MMS19, MMS22L, MMUT, MNAT1, MND1, MNS1, MNX1, MOAP1, MOB1A, MOB1AP1, MOB1B, MOB2, MOB3A, MOB3C, MOB4,
MOCOS, MOCS1, MOCS2, MOCS2-DT, MOCS3, MOGAT1, MOGAT2, MOGAT3, MOGS, MOK, MON1A, MON1B, MON2, MON2-AS1, MORC2, MORC3, MORC4, MORF4L1, MORF4L2, MORN1, MORN2, MORN4, MORN5, MOSMO, MOSPD2,
MOSPD3, MOV10, MOV10L1, MPC1, MPC2, MPDU1, MPDU1-AS1, MPDZ, MPG, MPHOSPH10, MPHOSPH10P1, MPHOSPH6, MPHOSPH8, MPHOSPH9, MPI, MPLKIP, MPND, MPP1, MPP2, MPP3, MPP4, MPP7, MPPE1, MPPED2, MPST,
MPV17, MPV17L2, MPZ, MPZL1, MR1, MRAS, MRC2, MRE11, MREG, MRFAP1, MRFAP1L1, MRFAP1L2, MRGBP, MRGPRD, MRGPRF, MRGPRX1, MRI1, MRM1, MRM2, MRM3, MRNIP, MRNIP-DT, MRO, MROH1, MROH2B,
MROH6, MROH7, MROH7-TTC4, MROH8, MRPL1, MRPL10, MRPL11, MRPL12, MRPL13, MRPL14, MRPL16, MRPL17, MRPL18, MRPL19, MRPL2, MRPL20, MRPL20-AS1, MRPL21, MRPL22, MRPL24, MRPL27, MRPL28, MRPL3, MRPL30, MRPL32,
MRPL33, MRPL34, MRPL35, MRPL35P2, MRPL36, MRPL37, MRPL38, MRPL39, MRPL4, MRPL40, MRPL41, MRPL42P6, MRPL43, MRPL44, MRPL45, MRPL46, MRPL47, MRPL48, MRPL49, MRPL50, MRPL51, MRPL52, MRPL53, MRPL54, MRPL55,
MRPL57, MRPL57P3, MRPL58, MRPL9, MRPS10, MRPS10P1, MRPS11, MRPS12, MRPS14, MRPS15, MRPS16, MRPS17, MRPS18B, MRPS18C, MRPS2, MRPS21, MRPS22, MRPS23, MRPS24, MRPS25, MRPS27, MRPS28, MRPS30, MRPS30-DT, MRPS31,
MRPS31P5, MRPS33, MRPS34, MRPS35, MRPS5, MRPS6, MRPS7, MRPS9, MRPS9-AS1, MRRF, MRS2, MRTFA, MRTFB, MRTO4, MS4A15, MS4A3, MS4A4A, MSANTD2, MSANTD2-AS1, MSANTD3, MSANTD4, MSC-AS1, MSH2, MSH3, MSH5,
MSH5-SAPCD1, MSH6, MSI1, MSI2, MSL2, MSL3P1, MSLNL, MSMB, MSMO1, MSMP, MSR1, MSRA, MSRB1, MSRB2, MSRB3, MST1, MST1R, MSTO1, MSX1, MSX2, MT-ATP6, MT-ATP8, MT-CO1, MT-CO2, MT-CYB,
MT-ND1, MT-ND2, MT-ND3, MT-ND4, MT-ND4L, MT-ND5, MT-ND6, MT-RNR1, MT-RNR2, MT-TA, MT-TC, MT-TD, MT-TE, MT-TF, MT-TG, MT-TH, MT-TI, MT-TK, MT-TL1, MT-TL2, MT-TM, MT-TN, MT-TP, MT-TQ, MT-TR,
MT-TS1, MT-TS2, MT-TT, MT-TV, MT-TW, MT-TY, MT2A, MTA2, MTA3, MTA3P1, MTAP, MTARC1, MTARC2, MTATP6P4, MTBP, MTCH1, MTCH2, MTCL1, MTCL2, MTCO1P15, MTCO1P18, MTCO1P20, MTCO1P38, MTCO1P45, MTCO1P5,
MTCO1P52, MTCO1P9, MTCO2P15, MTCO2P20, MTCO2P34, MTCO3P12, MTCO3P2, MTCO3P21, MTCO3P44, MTCO3P47, MTCO3P5, MTCP1, MTCYBP11, MTCYBP18, MTERF1, MTERF2, MTERF3, MTERF4, MTF1, MTF2, MTFMT, MTFP1, MTFR1, MTFR1L, MTFR2,
MTG1, MTG2, MTHFD1, MTHFD1L, MTHFD2, MTHFD2L, MTHFR, MTHFS, MTHFSD, MTIF2, MTIF3, MTLN, MTMR10, MTMR11, MTMR12, MTMR14, MTMR2, MTMR3, MTMR4, MTMR6, MTMR7, MTMR9, MTMR9-AS1, MTMR9LP, MTNAP1,
MTND1P19, MTND1P26, MTND1P37, MTND2P16, MTND2P18, MTND2P25, MTND2P26, MTND2P32, MTND2P33, MTND3P13, MTND3P17, MTND3P21, MTND3P5, MTND4LP1, MTND4LP17, MTND4LP21, MTND4LP24, MTND4P10, MTND4P16, MTND4P24, MTND4P29, MTND4P6, MTND5P11, MTND5P23, MTND5P32,
MTND6P4, MTNR1A, MTO1, MTOR, MTPN, MTR, MTRES1, MTRES1P1, MTREX, MTRF1, MTRF1L, MTRFR, MTRR, MTSS1, MTSS2, MTTP, MTURN, MTUS1, MTUS1-DT, MTX2, MTX3, MUC1, MUC12-AS1, MUC13, MUC15,
MUC16, MUC19, MUC22, MUC6, MUCL1, MUL1, MUSK, MUTYH, MVB12A, MVB12B, MVD, MVK, MVP, MX1, MXD1, MXD3, MXD4, MXI1, MXRA8, MYADM, MYB, MYBBP1A, MYBL1, MYBL2, MYBPC1,
MYBPC3, MYBPHL, MYC, MYCBP, MYCBP2, MYCBP2-AS1, MYCL, MYCN, MYD88, MYDGF, MYEF2, MYEOV, MYG1, MYG1-AS1, MYH10, MYH15, MYH6, MYH7, MYH7B, MYH9, MYH9-DT, MYL11, MYL12-AS1, MYL12A, MYL12B,
MYL4, MYL5, MYL6, MYL6B, MYL6B-AS1, MYL7, MYLIP, MYLK, MYLK3, MYNN, MYO10, MYO15B, MYO16, MYO18A, MYO18B, MYO19, MYO1A, MYO1B, MYO1B-AS1, MYO1C, MYO1D, MYO1E, MYO3A, MYO3B, MYO3B-AS1,
MYO5A, MYO5B, MYO5C, MYO6, MYO9A, MYO9B, MYOCD, MYOF, MYOM1, MYORG, MYOT, MYOZ2, MYOZ3, MYPN, MYRF, MYRFL, MYRIP, MYSM1, MYZAP, MZF1, MZT1, MZT2A, MZT2B, N4BP1, N4BP2,
N4BP2L1, N4BP2L2, NAA15, NAA16, NAA20, NAA25, NAA30, NAA35, NAA38, NAA40, NAA50P2, NAA60, NAA80, NAAA, NAALAD2, NAALADL2, NAB1, NAB2, NABP1, NABP2, NACA, NACA4P, NACC1, NADK, NADK2,
NADSYN1, NAE1, NAF1, NAGA, NAGK, NAGLU, NAGPA, NAGPA-AS1, NAIF1, NALCN-AS1, NAMPT, NAMPT-AS1, NAMPTP1, NANOS1, NANP, NANS, NAP1L1, NAP1L1P3, NAP1L4, NAPA, NAPB, NAPEPLD, NAPG, NAPRT, NARF,
NARF-AS2, NARS1, NARS2, NASP, NAT1, NAT10, NAT9, NATD1, NAV1, NAV2, NAV2-AS3, NAV2-AS4, NAV3, NAXD, NAXE, NBAS, NBEA, NBEAL1, NBEAL2, NBEAP2, NBN, NBPF1, NBPF11, NBPF12, NBPF14,
NBPF25P, NBR1, NBR2, NCAM1, NCAM1-AS2, NCAM2, NCAPD2, NCAPD2P1, NCAPD3, NCAPG, NCAPG2, NCAPH, NCAPH2, NCBP1, NCBP2, NCBP2AS2, NCBP3, NCCRP1, NCDN, NCEH1, NCK1, NCK1-DT, NCK2, NCKAP1, NCKAP5,
NCKAP5-AS1, NCKAP5-AS2, NCKAP5L, NCKIPSD, NCLN, NCOA2, NCOA3, NCOA4, NCOA5, NCOA5LP, NCOA6, NCOA7, NCOA7-AS1, NCOR1, NCOR2, NCR1, NCR3, NCSTN, NDC1, NDC80, NDE1, NDEL1, NDFIP1, NDFIP2, NDFIP2-AS1,
NDNF, NDOR1, NDRG1, NDRG2, NDRG3, NDRG4, NDST1, NDST2, NDST3, NDST4, NDUFA10, NDUFA11, NDUFA12, NDUFA13, NDUFA2, NDUFA3, NDUFA5, NDUFA5P3, NDUFA6, NDUFA6-DT, NDUFA7, NDUFA8, NDUFA9, NDUFA9P1, NDUFAB1,
NDUFAF1, NDUFAF2, NDUFAF2P1, NDUFAF3, NDUFAF4, NDUFAF5, NDUFAF6, NDUFAF7, NDUFAF8, NDUFB1, NDUFB10, NDUFB1P2, NDUFB2, NDUFB2-AS1, NDUFB3, NDUFB4, NDUFB4P2, NDUFB5, NDUFB6, NDUFB7, NDUFB9, NDUFC1, NDUFC2, NDUFC2-KCTD14, NDUFS1,
NDUFS2, NDUFS3, NDUFS4, NDUFS6, NDUFS8, NDUFV1, NDUFV1-DT, NDUFV2, NDUFV2-AS1, NDUFV3, NEAT1, NEB, NEBL, NECAB1, NECAB3, NECAP1, NECAP2, NECTIN1, NECTIN2, NECTIN3, NEDD1, NEDD4, NEDD4L, NEDD8, NEDD8-MDP1,
NEDD9, NEFM, NEGR1, NEIL2, NEK1, NEK10, NEK11, NEK2, NEK2-DT, NEK3, NEK4, NEK4P2, NEK5, NEK6, NEK7, NEK8, NEK9, NELFA, NELFB, NELFCD, NELFE, NELL1, NELL2, NEMF, NEMP1,
NEMP2, NEMP2-DT, NENF, NENFP1, NENFP3, NEO1, NEPRO-AS1, NET1, NEU1, NEU3, NEURL1, NEURL2, NEURL3, NEURL4, NEUROD4, NEUROD6, NEUROG1, NEUROG2, NEXN, NEXN-AS1, NF1, NF2, NFASC, NFAT5, NFATC1,
NFATC2, NFATC2IP, NFATC3, NFATC4, NFE2, NFE2L1, NFE2L1-DT, NFE2L2, NFE2L3, NFIA, NFIA-AS1, NFIA-AS2, NFIB, NFIB-AS1, NFIC, NFIL3, NFIX, NFKB1, NFKB2, NFKBIA, NFKBIB, NFKBID, NFKBIE, NFKBIL1, NFKBIZ,
NFRKB, NFS1, NFU1, NFX1, NFXL1, NFYB, NFYC, NGDN, NGF-AS1, NGLY1, NGRN, NHEJ1, NHERF1, NHERF2, NHLH2, NHLRC1, NHLRC2, NHLRC3, NHP2, NHSL1, NHSL3, NIBAN1, NIBAN2, NICN1, NID1,
NID2, NIF3L1, NIFK, NIFK-AS1, NIFKP9, NIN, NINJ1, NIP7, NIPA1, NIPA2, NIPAL1, NIPAL2, NIPAL3, NIPBL, NIPSNAP1, NIPSNAP2, NIPSNAP3A, NISCH, NIT1, NIT2, NKAIN1, NKAIN2, NKAIN4, NKAP, NKAPD1,
NKAPP1, NKD1, NKG7, NKIRAS1, NKIRAS2, NKPD1, NKRF, NKX2-1, NKX2-6, NKX3-1, NKX3-2, NLE1, NLGN1, NLGN2, NLK, NLN, NLRC5, NLRP1, NLRP12, NLRP14, NLRP2, NLRX1, NMBR, NMD3, NME1,
NME1-NME2, NME2, NME5, NME6, NME7, NME9, NMI, NMNAT1, NMRAL1, NMRAL2P, NMRK1, NMRK2, NMT1, NMT2, NMU, NMUR1, NNMT, NOA1, NOB1, NOC2L, NOC3L, NOC4L, NOCT, NOD2, NOG,
NOL10, NOL11, NOL12, NOL3, NOL4, NOL4L, NOL6, NOL7, NOL8, NOL9, NOLC1, NOM1, NOMO3, NONO, NOP10, NOP14, NOP16, NOP2, NOP53, NOP56, NOP58, NOP9, NOPCHAP1, NORAD, NOS3,
NOSIP, NOSTRIN, NOTCH2, NOVA1, NOX1, NOX4, NOX5, NOXA1, NPAS1, NPAS2, NPAT, NPC1, NPC1L1, NPC2, NPDC1, NPEPPS, NPEPPSP1, NPFFR2, NPHP1, NPHP3, NPHP3-ACAD11, NPHP3-AS1, NPHP4, NPHS1, NPIPB2,
NPIPB8, NPL, NPLOC4, NPM1, NPM2, NPM3, NPNT, NPPA, NPPB, NPPC, NPR1, NPRL2, NPRL3, NPTN, NPTX2, NPTXR, NPW, NQO1, NQO1-DT, NQO2, NQO2-AS1, NR0B2, NR1D1, NR1D2, NR1H2,
NR1H3, NR1H4, NR2C1, NR2C2, NR2F1, NR2F2, NR2F2-AS1, NR2F6, NR3C1, NR3C2, NR4A1, NR4A2, NR4A3, NR5A2, NR6A1, NRAD1, NRAL, NRAP, NRARP, NRAS, NRAV, NRBF2, NRBP1, NRBP2, NRDC,
NRDE2, NREP, NREP-AS1, NRF1, NRG1, NRG2, NRG3, NRG4, NRIP1, NRIP3-DT, NRK, NRL, NRM, NRN1, NRP1, NRP2, NRSN2, NRSN2-AS1, NRXN1, NRXN2, NRXN3, NSA2, NSD1, NSD2, NSD3,
NSDHL, NSF, NSFL1C, NSG1, NSG2, NSL1, NSMAF, NSMCE1, NSMCE1-DT, NSMCE2, NSMCE3, NSMCE4A, NSMF, NSRP1, NSUN2, NSUN3, NSUN4, NSUN5, NSUN6, NSUN7, NT5C, NT5C2, NT5C3A, NT5DC1, NT5DC3,
NT5M, NTAN1, NTF4, NTHL1, NTM, NTMT1, NTMT2, NTNG1, NTNG2, NTPCR, NTRK2, NTS, NUAK1, NUAK2, NUB1, NUBP1, NUBP2, NUBPL, NUCB1, NUCB2, NUCKS1, NUCLEOLIN, NUDC, NUDCD1, NUDCD2,
NUDCD3, NUDT1, NUDT13, NUDT15, NUDT16, NUDT16-DT, NUDT16L1, NUDT17, NUDT18, NUDT2, NUDT21, NUDT22, NUDT3, NUDT4, NUDT5, NUDT6, NUDT8, NUDT9, NUF2, NUFIP1, NUFIP2, NUGGC, NUMA1, NUMBL, NUP107,
NUP133, NUP153, NUP155, NUP160, NUP188, NUP205, NUP210L, NUP214, NUP35, NUP37, NUP42, NUP43, NUP50, NUP50-DT, NUP54, NUP58, NUP62, NUP85, NUP88, NUP93, NUP93-DT, NUP98, NUPR1, NUS1, NUSAP1,
NUTF2, NUTF2P6, NUTM1, NUTM2A-AS1, NUTM2B-AS1, NVL, NWD1, NXF1, NXN, NXPE1, NXPE2, NXPE3, NXPH1, NXPH2, NXPH4, NXT1, NXT2, OARD1, OAS1, OAT, OAZ1, OAZ2, OAZ3, OBI1, OBI1-AS1,
OBP2B, OBSL1, OCA2, OCEL1, OCIAD1, OCIAD2, OCLN, ODAD1, ODAD2, ODAD3, ODAD4, ODAM, ODAPH, ODC1, ODF2, ODF2L, ODR4, OFD1, OGA, OGDH, OGDHL, OGFOD1, OGFOD2, OGFOD3, OGFRL1,
OGG1, OGN, OGT, OIP5, OIP5-AS1, OIT3, OLA1, OLAH, OLFM1, OLFM3, OLFML1, OLFML2B, OLFML3, OLMALINC, OLR1, OMA1, OMD, ONECUT2, OOSP1P1, OOSP2, OOSP4B, OPA1, OPA3, OPALIN, OPLAH,
OPN5, OPTN, OR10A2, OR10A4, OR10C1, OR10G6, OR10J2P, OR10J6P, OR10J9P, OR10V1, OR1H1P, OR1R1, OR2A5, OR2B11, OR2F2, OR2H2, OR2Q1P, OR51M1, OR52A4P, OR52J3, OR52N2, OR52P1, OR55B1P, OR5AW1P, OR5B15P,
OR5B2, OR5B21, OR5BC1P, OR5K4, OR5M11, OR5P3, OR6U2P, OR7E106P, OR8I2, OR8Q1P, ORAI1, ORAI3, ORC1, ORC2, ORC3, ORC4, ORC5, ORC6, ORMDL1, ORMDL2, ORMDL3, OS9, OSBP2, OSBPL10, OSBPL10-AS1,
OSBPL11, OSBPL1A, OSBPL3, OSBPL5, OSBPL6, OSBPL8, OSBPL9, OSCAR, OSCP1, OSER1, OSER1-DT, OSGEP, OSGEPL1, OSGEPL1-AS1, OSGIN1, OSGIN2, OSMR, OSR2, OST4, OSTC, OSTCP2, OSTF1, OSTM1, OTC, OTOP2,
OTUB1, OTUB2, OTUD1, OTUD3, OTUD4, OTUD5, OTUD6B, OTUD6B-AS1, OTUD7B, OTULIN, OTULIN-DT, OTULINL, OTX1, OTX2, OVCA2, OVCH1, OVOL2, OXA1L, OXA1L-DT, OXCT1, OXLD1, OXNAD1, OXR1, OXSM, OXSR1,
OXT, OXTR, P2RX2, P2RX4, P2RX5, P2RX6, P2RY1, P2RY10, P2RY14, P2RY6, P3H1, P3H2, P3H2-AS1, P3H4, P4HA1, P4HA2, P4HA2-AS1, P4HB, P4HTM, PA2G4, PAAF1, PABIR1, PABIR2, PABIR3, PABPC1,
PABPC1L, PABPC4, PABPC4L, PABPC5-AS1, PABPN1, PACC1, PACRG, PACRG-AS1, PACRGL, PACS1, PACSIN1, PACSIN2, PADI1, PADI2, PAEP, PAF1, PAFAH1B1, PAFAH1B2, PAFAH1B2P2, PAFAH1B3, PAFAH2, PAG1, PAGR1, PAH, PAICS,
PAIP1, PAIP2, PAIP2B, PAK1, PAK1IP1, PAK2, PAK4, PAK5, PALB2, PALD1, PALLD, PALM2, PALM2AKAP2, PALM3, PALMD, PALS1, PAM, PAM16, PAN2, PAN3, PANK1, PANK1-AS1, PANK2, PANK3, PANK4,
PANX1, PAOX, PAPLN, PAPOLA, PAPOLG, PAPPA, PAPPA2, PAPSS2, PAQR3, PAQR5, PAQR5-DT, PAQR8, PAQR9-AS1, PARAIL, PARD3, PARD3B, PARD6A, PARD6B, PARD6G-AS1, PARG, PARK7, PARL, PARLP1, PARM1-AS1, PARN,
PARP1, PARP10, PARP11, PARP12, PARP14, PARP15, PARP16, PARP1P1, PARP2, PARP3, PARP4, PARP6, PARP8, PARP9, PARPBP, PARS2, PARVA, PARVB, PASD1, PASK, PATJ, PATL1, PATL1-DT, PATL2, PATZ1,
PAWR, PAWRP1, PAX2, PAX5, PAX6, PAX7, PAX8, PAX8-AS1, PAX9, PAXBP1, PAXBP1-AS1, PAXIP1, PAXIP1-DT, PBK, PBLD, PBRM1, PBX1, PBX1-AS1, PBX2, PBX3, PBX4, PBXIP1, PC, PCARE, PCAT18,
PCAT4, PCAT5, PCAT7, PCBD1, PCBD2, PCBP1, PCBP1-AS1, PCBP2, PCBP2P4, PCBP3, PCBP4, PCCA, PCCB, PCDH1, PCDH15, PCDH17, PCDH18, PCDH19, PCDH7, PCDH9, PCDHAC1, PCDHB10, PCDHB13, PCDHB2, PCDHB4,
PCDHB7, PCDHB8, PCDHB9, PCDHGA1, PCDHGA2, PCDHGA4, PCDHGB4, PCDHGC3, PCDHGC4, PCED1A, PCED1B-AS1, PCF11, PCGF1, PCGF2, PCGF3-AS1, PCGF5, PCGF6, PCID2, PCIF1, PCK1, PCK2, PCLAF, PCLO, PCM1, PCMT1,
PCMTD1, PCMTD2, PCNA, PCNP, PCNT, PCNX1, PCNX2, PCNX3, PCNX4, PCNX4-DT, PCSK2, PCSK4, PCSK5, PCSK6, PCSK7, PCSK9, PCTP, PCYOX1, PCYOX1L, PCYT1A, PCYT1B, PCYT2, PDAP1, PDC, PDCD10,
PDCD11, PDCD1LG2, PDCD2, PDCD2L, PDCD2P1, PDCD4, PDCD5, PDCD6, PDCD6IP, PDCD6IPP2, PDCD7, PDCL, PDCL2P2, PDCL3, PDE11A, PDE1A, PDE1C, PDE3B, PDE4A, PDE4B, PDE4C, PDE4D, PDE4D-AS1, PDE4DIP, PDE4DIPP6,
PDE5A, PDE6D, PDE6G, PDE6H, PDE7A, PDE7B-AS1, PDE8A, PDE9A, PDF, PDGFB, PDGFC, PDGFD, PDGFRA, PDGFRB, PDHA1, PDHB, PDHX, PDIA3, PDIA4, PDIA5, PDIA6, PDIK1L, PDK1, PDK2, PDK3,
PDK4, PDLIM1, PDLIM1P4, PDLIM4, PDLIM5, PDLIM7, PDP1, PDP2, PDPR, PDPR2P, PDRG1, PDS5A, PDS5B, PDSS2, PDXDC1, PDXDC2P, PDXDC2P-NPIPB14P, PDXK, PDXP, PDXP-DT, PDYN-AS1, PDZD7, PDZD8, PDZK1, PDZPH1P,
PDZRN3, PEA15-AS1, PEAK1, PEBP4, PECAM1, PECR, PEDS1, PEDS1-UBE2V1, PEF1, PEG10, PELI1, PELI2, PELO-AS1, PELP1, PELP1-DT, PEMT, PEPD, PER1, PER2, PER3, PERM1, PERP, PES1, PET100, PET117,
PEX1, PEX10, PEX11A, PEX11B, PEX11G, PEX12, PEX13, PEX14, PEX16, PEX19, PEX2, PEX26, PEX3, PEX39, PEX5, PEX5L, PEX5L-AS2, PEX6, PEX7, PFAS, PFDN1, PFDN1P2, PFDN2, PFDN4, PFDN5,
PFDN6, PFKFB2, PFKFB3, PFKFB3-AS1, PFKFB4, PFKL, PFKM, PFKP, PFN1, PFN2, PGA3, PGAM1, PGAM1P5, PGAM5, PGAP1, PGAP2, PGAP3, PGAP4, PGBD1, PGBD2, PGBD4, PGC, PGCKA1, PGD, PGF,
PGGT1B, PGK1, PGLS, PGLS-DT, PGM1, PGM2, PGM2L1, PGM3, PGP, PGR, PGRMC1, PGRMC2, PGS1, PHACTR1, PHACTR2, PHACTR4, PHAF1, PHAX, PHB1, PHB2, PHC1, PHC2, PHC3, PHETA1, PHEX,
PHF1, PHF10, PHF11, PHF12, PHF13, PHF14, PHF19, PHF2, PHF20, PHF20L1, PHF21A, PHF21B, PHF23, PHF3, PHF5A, PHF5AP4, PHF6, PHF7, PHF8, PHGR1, PHIP, PHKA2, PHKB, PHKG2, PHLDA1,
PHLDA3, PHLDB1, PHLDB2, PHLPP1, PHLPP2, PHOSPHO1, PHOSPHO2, PHOX2B, PHOX2B-AS1, PHPT1, PHRF1, PHTF1, PHTF2, PHYH, PHYHD1, PHYHIP, PHYHIPL, PHYKPL, PI16, PI4K2A, PI4K2B, PI4KA, PI4KAP2, PI4KB, PIAS1,
PIAS2, PIAS3, PIAS4, PIBF1, PICALM, PICART1, PICK1, PIDD1, PIERCE1, PIERCE2, PIEZO2, PIF1, PIGA, PIGB, PIGBOS1, PIGC, PIGF, PIGG, PIGH, PIGK, PIGL, PIGM, PIGN, PIGO, PIGO-AS1,
PIGP, PIGS, PIGT, PIGU, PIGV, PIGW, PIGZ, PIH1D1, PIH1D2, PIK3AP1, PIK3C2A, PIK3C2B, PIK3C2G, PIK3C3, PIK3CA, PIK3CA-DT, PIK3CB, PIK3IP1, PIK3R1, PIK3R2, PIK3R3, PIK3R4, PIKFYVE, PILRB, PIM1,
PIM2, PIM3, PIMREG, PIN1, PIN1-DT, PIN4, PINK1, PINX1, PIP4K2A, PIP4K2B, PIP4P1, PIP4P2, PIP5K1A, PIP5K1B, PIP5KL1, PIPOX, PISD, PITHD1, PITPNA, PITPNA-AS1, PITPNB, PITPNC1, PITPNM2, PITPNM2-AS1, PITPNM3,
PITRM1, PITRM1-AS1, PITX1-AS1, PITX2, PITX3, PIWIL2, PIWIL4, PJA1, PJA2, PJVK, PKD1, PKD1-AS1, PKD1L2, PKD1P6, PKD2, PKDCC, PKHD1L1, PKIA, PKIA-AS1, PKIB, PKIG, PKM, PKN2, PKN2-AS1, PKNOX1,
PKNOX2, PKP1, PKP2, PKP4, PKP4-AS1, PLA1A, PLA2G10P1, PLA2G12A, PLA2G15, PLA2G4A, PLA2G4B, PLA2G4C, PLA2G4D, PLA2G4E-AS1, PLA2G6, PLAA, PLAAT1, PLAAT3, PLAAT5, PLAC1, PLAC8, PLAC9, PLAG1, PLAGL1, PLAGL2,
PLAT, PLAU, PLAUR, PLB1, PLBD1, PLBD1-AS1, PLBD2, PLCB2, PLCB4, PLCD1, PLCD4, PLCE1, PLCE1-AS1, PLCE1-AS2, PLCG1, PLCH1, PLCL1, PLCL2, PLCXD1, PLCXD2, PLCXD3, PLCZ1, PLD1, PLD2, PLD3,
PLD4, PLD5, PLD6, PLEC, PLEKHA1, PLEKHA2, PLEKHA3, PLEKHA4, PLEKHA5, PLEKHA6, PLEKHA7, PLEKHA8, PLEKHA8P1, PLEKHB1, PLEKHB2, PLEKHD1, PLEKHF2, PLEKHG1, PLEKHG2, PLEKHG3, PLEKHG4, PLEKHG6, PLEKHH1, PLEKHH2, PLEKHH3,
PLEKHJ1, PLEKHM1, PLEKHM1P1, PLEKHM3, PLEKHO2, PLEKHS1, PLG, PLGRKT, PLIN2, PLIN3, PLK1, PLK2, PLK3, PLK4, PLLP, PLN, PLOD1, PLOD2, PLOD3, PLPBP, PLPP1, PLPP3, PLPP5, PLPP6, PLPPR1,
PLRG1, PLS1, PLS1P1, PLS3, PLSCR1, PLSCR2, PLSCR3, PLSCR4, PLSCR4P1, PLSCR5, PLTP, PLVAP, PLXDC1, PLXDC2, PLXNA2, PLXNA3, PLXNA4, PLXNB1, PLXNB2, PLXNC1, PM20D1, PM20D2, PMAIP1, PMCH, PMEL,
PMEPA1, PMF1, PMF1-BGLAP, PMM1, PMPCA, PMS1, PMS2, PMS2CL, PMS2P3, PMS2P4, PMVK, PNCK, PNISR, PNKD, PNKP, PNLIPRP1, PNLIPRP2, PNMA1, PNMA3, PNN, PNN-AS1, PNO1, PNP, PNPLA1, PNPLA2,
PNPLA3, PNPLA6, PNPLA7, PNPLA8, PNPO, PNPT1, PNRC1, PNRC1-DT, PNRC2, POC1A, POC1B-GALNT4, POC5, PODXL, PODXL2, POF1B, POFUT1, POFUT2, POFUT3, POFUT4, POGK, POGLUT1, POGLUT2, POGLUT3, POGZ, POLA1,
POLA2, POLD1, POLD2, POLD3, POLD4, POLDIP2, POLDIP3, POLE, POLE2, POLE3, POLE4, POLG, POLG-DT, POLG2, POLH, POLI, POLK, POLL, POLM, POLN, POLQ, POLR1A, POLR1B, POLR1C, POLR1E,
POLR1F, POLR1G, POLR1H, POLR1HASP, POLR2B, POLR2C, POLR2D, POLR2E, POLR2F, POLR2F-AS1, POLR2G, POLR2H, POLR2I, POLR2J, POLR2J4, POLR2K, POLR2L, POLR2M, POLR3A, POLR3B, POLR3C, POLR3D, POLR3E, POLR3F, POLR3G,
POLR3GL, POLR3H, POLR3K, POLRMT, POLRMTP1, POM121, POM121C, POM121L2, POMC, POMGNT1, POMGNT2, POMK, POMP, POMT1, POMT2, PON2, POP1, POP4, POP5, POP7, POPDC1, POPDC1-AS1, POPDC2, POPDC3, POR,
PORCN, POT1, POU2AF1, POU2AF3, POU2F1, POU3F2, POU4F1, POU5F1P4, POU6F2, PPA1, PPA2, PPAN, PPAN-P2RY11, PPARA, PPARG, PPARGC1A, PPARGC1B, PPAT, PPBPP2, PPCDC, PPDPF, PPEF1, PPEF1-AS1, PPFIA1, PPFIA2,
PPFIA2-AS2, PPFIA3, PPFIA4, PPFIBP1, PPFIBP2, PPHLN1, PPIA, PPIAP30, PPIAP46, PPIAP68, PPIAP75, PPIB, PPIC, PPID, PPIEL, PPIF, PPIG, PPIH, PPIL1, PPIL2, PPIL3, PPIL4, PPIL6, PPIP5K2, PPM1A,
PPM1AP1, PPM1B, PPM1D, PPM1E, PPM1F, PPM1G, PPM1H, PPM1J, PPM1K, PPM1K-DT, PPM1L, PPM1M, PPM1N, PPME1, PPOX, PPP1CA, PPP1CB, PPP1CC, PPP1R10, PPP1R11, PPP1R12A, PPP1R12A-AS1, PPP1R12B, PPP1R12C, PPP1R13B,
PPP1R13B-DT, PPP1R13L, PPP1R14B, PPP1R14B-AS1, PPP1R15A, PPP1R15B, PPP1R16A, PPP1R16B, PPP1R17, PPP1R18, PPP1R1C, PPP1R2, PPP1R21, PPP1R35, PPP1R35-AS1, PPP1R36, PPP1R37, PPP1R3A, PPP1R3B, PPP1R3C, PPP1R3D, PPP1R3E, PPP1R3F, PPP1R42, PPP1R7,
PPP1R8, PPP1R9B, PPP2CA, PPP2CB, PPP2R1A, PPP2R1B, PPP2R2A, PPP2R2B, PPP2R2D, PPP2R3A, PPP2R3B, PPP2R3C, PPP2R5A, PPP2R5B, PPP2R5C, PPP2R5D, PPP2R5E, PPP3CA, PPP3CA-DT, PPP3CB, PPP3CB-AS1, PPP3CC, PPP3R1, PPP4C, PPP4R1,
PPP4R2, PPP4R3A, PPP4R3B, PPP4R3B-DT, PPP5D1P, PPP6C, PPP6R1, PPP6R3, PPRC1, PPT1, PPT2, PPT2-EGFL8, PPWD1, PQBP1, PRADC1, PRAF2, PRAG1, PRANCR, PRC1, PRCC, PRCD, PRCP, PRDM1, PRDM10, PRDM10-DT,
PRDM11, PRDM16, PRDM16-DT, PRDM2, PRDM4, PRDM5, PRDM9, PRDX1, PRDX2, PRDX3, PRDX4, PRDX5, PRDX6, PREB, PRECSIT, PRELID1, PRELID1P7, PRELID3A, PREP, PREPL, PREX1, PREX2, PRG2, PRH1, PRH1-PRR4,
PRICKLE1, PRICKLE2-AS3, PRICKLE3, PRICKLE4, PRIM1, PRIM2, PRIMPOL, PRKAA1, PRKAB1, PRKAB2, PRKACA, PRKACB, PRKAG1, PRKAG2, PRKAG2-AS2, PRKAR1A, PRKAR2A, PRKAR2A-AS1, PRKAR2B, PRKCA, PRKCB, PRKCD, PRKCE, PRKCH, PRKCI,
PRKCSH, PRKCZ, PRKCZ-DT, PRKD2, PRKD3, PRKD3-DT, PRKDC, PRKG1, PRKG1-AS1, PRKG2, PRKG2-AS1, PRKN, PRKRA, PRKRIP1, PRKY, PRMT1, PRMT2, PRMT2IP, PRMT3, PRMT5, PRMT5-DT, PRMT7, PRMT9, PRNCR1, PRNP
